# Spinal Tuberculoses

Organism: Homo sapiens
Source: Rat Genome Database disease ontology annotations
Evidence codes: IAGP association of genotype and phenotype

Osteitis or caries of the vertebrae, usually occurring as a complication of tuberculosis of the lungs.

Genes annotated directly (1):
- HLA-DQA1 (major histocompatibility complex, class II, DQ alpha 1): susceptibility, IAGP PMID:29795056

Identifier: DOID:9006265
Synonyms: Pott's Disease; Pott's Paraplegia; Pott Disease; Potts Disease; Spinal Tuberculosis
Parent terms: is a skeletal tuberculosis; is a spondylitis
